LEPTIN RECEPTOR DEFICIENCY
Homo sapiens, DisGeNET, all sources

UMLS: C3554225
Class: Disease or Syndrome

Score 0.3 or more (1):
LEPR

Score below 0.1, mostly text-mined (8):
LEP, MC4R, BGLAP, IAPP, IL6, POMC, MAP4K4, HDAC5
